# Leukoaraiosis

Organism: Homo sapiens
Source: Rat Genome Database disease ontology annotations
Evidence codes: IAGP association of genotype and phenotype

Non-specific white matter changes in the BRAIN, often seen after age 65. Changes include loss of AXONS; MYELIN pallor, GLIOSIS, loss of ependymal cells, and enlarged perivascular spaces. Leukoaraiosis is a risk factor for DEMENTIA and CEREBROVASCULAR DISORDERS.

Genes annotated directly (3):
- CLDN1 (claudin 1): IAGP PMID:25956626
- KLC1 (kinesin light chain 1): IAGP PMID:17917076; IAGP PMID:17977659
- PMF1 (polyamine modulated factor 1): susceptibility, IAGP PMID:31396257

Identifier: DOID:9001620
Synonyms: Leukoaraioses
Parent terms: is a Pathologic Processes
